Organism: Mus musculus
Source: Gene Ontology annotations
Aspect: molecular function
Evidence codes: ISO sequence orthology; ISS sequence or structural similarity

Genes annotated directly (2):
- Ddx5 (DEAD box helicase 5): enables, ISO
- Hmga2 (high mobility group AT-hook 2): enables, ISS; ISO

GO term: MH2 domain binding
Binding to a MH2 (MAD homology 2) protein domain. The MH2 domain is found at the carboxy-terminus of MAD related proteins such as Smads. The MH2 domain mediates interaction with a wide variety of proteins and provides specificity and selectivity to Smad function and also is critical for mediating interactions in Smad oligomers.
Identifier: GO:0035500
Synonyms: MAD homology 2 domain binding
Parent terms: is a protein domain specific binding
